Organism: Mus musculus
Source: Mouse Genome Informatics, Mammalian Phenotype annotations of single-gene genotypes

Genes whose perturbation gives this phenotype (5):
- Nr2c2 (nuclear receptor subfamily 2, group C, member 2): Nr2c2<tm1Amj>/Nr2c2<tm1Amj> PMID:20864514
- Dusp1 (dual specificity phosphatase 1): Dusp1<tm1Brv>/Dusp1<tm1Brv> PMID:16814733
- Ccdc3 (coiled-coil domain containing 3): Ccdc3<tm1Ish>/Ccdc3<tm1Ish> PMID:25605713
- Gcgr (glucagon receptor): Gcgr<tm1Jcp>/Gcgr<tm1Jcp> PMID:21853126
- Mark2 (MAP/microtubule affinity regulating kinase 2): Mark2<tm1Hpw>/Mark2<tm1Hpw> PMID:17372192

Phenotype: decreased susceptibility to age-related hepatic steatosis
less likely than normal to develop hepatic steatosis that is progressive with age
Identifier: MP:0031270
Synonyms: decreased susceptibility to age-related fatty liver development; increased resistance to age-related hepatic steatosis; reduced susceptibility to age-related hepatic steatosis
Parent terms: is a decreased susceptibility to hepatic steatosis
